Phenotype: sensitive to potassium chloride and sodium dodecyl sulfate (part 2 of 4)
Species: Schizosaccharomyces pombe
Database: PomBase single-locus phenotype annotations
Description: A phenotype observed in the vegetative growth phase of the life cycle in which cells show increased sensitivity to a combination of potassium chloride and sodium dodecyl sulfate. Cells stop growing (and may die) at concentrations of potassium chloride and sodium dodecyl sulfate that allow wild type cells to grow.
Identifier: FYPO:0007924
Parent terms: is a increased sensitivity to chemical during vegetative growth

Genes whose perturbation gives this phenotype, continued:
- spn1: spn1delta (deletion, cell growth assay) PMID:37787768
- hhp2: hhp2delta (deletion, cell growth assay) PMID:37787768
- msh2: msh2delta (deletion, cell growth assay) PMID:37787768
- swd1: swd1delta (deletion, cell growth assay) PMID:37787768
- dal2: dal2delta (deletion, cell growth assay) PMID:37787768
- mbx2: mbx2delta (deletion, cell growth assay) PMID:37787768
- ade7 (phosphoribosylaminoimidazolesuccinocarboxamide synthase): ade7delta (deletion, cell growth assay) PMID:37787768
- SPOM_SPBC1861.05 (carbohydrate kinase): SPBC1861.05delta (deletion, cell growth assay) PMID:37787768
- ada1: ada1delta (deletion, cell growth assay) PMID:37787768
- myo1: myo1delta (deletion, cell growth assay) PMID:37787768
- sbh1: sbh1delta (deletion, cell growth assay) PMID:37787768
- sti1 (chaperone activator Sti1): sti1delta (deletion, cell growth assay) PMID:37787768
- cfh4: cfh4delta (deletion, cell growth assay) PMID:37787768
- nbr1: nbr1delta (deletion, cell growth assay) PMID:37787768
- gmh5: gmh5delta (deletion, cell growth assay) PMID:37787768
- SPOM_SPCC18.17C: hsm3delta (deletion, cell growth assay) PMID:37787768
- med1: med1delta (deletion, cell growth assay) PMID:37787768
- cid14 (TRAMP complex poly(A) polymerase subunit Cid14): cid14delta (deletion, cell growth assay) PMID:37787768
- lsb4: lsb4delta (deletion, cell growth assay) PMID:37787768
- apl2: apl2delta (deletion, cell growth assay) PMID:37787768
- byr3: byr3delta (deletion, cell growth assay) PMID:37787768
- plb3: plb3delta (deletion, cell growth assay) PMID:37787768
- miy1: miy1delta (deletion, cell growth assay) PMID:37787768
- cwf12: cwf12delta (deletion, cell growth assay) PMID:37787768
- scs2: scs2delta (deletion, cell growth assay) PMID:37787768
- rpl1602: rpl1602delta (deletion, cell growth assay) PMID:37787768
- rps2402: rps2402delta (deletion, cell viability assay) PMID:34984977
- rps001: rps001delta (deletion, cell growth assay) PMID:37787768
- bud6: bud6delta (deletion, cell growth assay) PMID:37787768
- did4: did4delta (deletion, cell growth assay) PMID:37787768
- pka1: pka1delta (deletion, cell growth assay) PMID:34984977; pka1delta (deletion, cell growth assay) PMID:37787768
- apl6: apl6delta (deletion, cell growth assay) PMID:37787768
- sxa1 (aspartic protease Sxa1): sxa1delta (deletion, cell growth assay) PMID:37787768
- ubp1 (ubiquitin hydrolase Ubp1): ubp1delta (deletion, cell growth assay) PMID:37787768
- lsg1: lsg1delta (deletion, cell growth assay) PMID:37787768
- atb2: atb2delta (deletion, cell growth assay) PMID:37787768
- dph4 (diphthamide biosynthesis protein Dph4): dph4delta (deletion, cell growth assay) PMID:37787768
- git3: git3delta (deletion, cell growth assay) PMID:34984977; git3delta (deletion, cell viability assay) PMID:34984977; git3delta (deletion, cell growth assay) PMID:37787768
- SPOM_SPCC613.03: ssp120delta (deletion, cell growth assay) PMID:34984977; ssp120delta (deletion, cell viability assay) PMID:34984977; ssp120delta (deletion, cell growth assay) PMID:37787768
- eng1 (cell septum surface endo-1,3-beta-glucanase Eng1): eng1delta (deletion, cell growth assay) PMID:37787768
- vps29: vps29delta (deletion, cell growth assay) PMID:37787768
- pmp3: pmp3delta (deletion, cell growth assay) PMID:37787768
- SPOM_SPAC4H3.17: SPAC4H3.17delta (deletion, cell growth assay) PMID:37787768
- pyp1: pyp1delta (deletion, cell growth assay) PMID:34984977; pyp1delta (deletion, cell growth assay) PMID:37787768
- pus7: pus7delta (deletion, cell growth assay) PMID:37787768
- hut1: hut1delta (deletion, cell growth assay) PMID:37787768
- rps502: rps502delta (deletion, cell growth assay) PMID:37787768
- ade10 (bifunctional IMP cyclohydrolase/phosphoribosylaminoimidazolecarboxamideformyltransferase): ade10delta (deletion, cell growth assay) PMID:37787768
- mcs4: mcs4delta (deletion, cell growth assay) PMID:37787768
- mug64: mug64delta (deletion, cell growth assay) PMID:37787768
- mcl1: mcl1delta (deletion, cell growth assay) PMID:37787768
- cbf11: cbf11delta (deletion, cell growth assay) PMID:37787768
- cgs2: cgs2delta (deletion, cell growth assay) PMID:37787768
- apl1: apl1delta (deletion, cell growth assay) PMID:34984977; apl1delta (deletion, cell growth assay) PMID:37787768
- osh41: osh41delta (deletion, cell growth assay) PMID:37787768
- lys4: lys4delta (deletion, cell growth assay) PMID:37787768
- oss1: oss1delta (deletion, cell growth assay) PMID:37787768
- nup61: nup61delta (deletion, cell growth assay) PMID:37787768
- pus4: pus4delta (deletion, cell growth assay) PMID:37787768
- mug73: mug73delta (deletion, cell growth assay) PMID:37787768
- ppk27 (serine/threonine protein kinase Ppk27): ppk27delta (deletion, cell growth assay) PMID:37787768
- tma22: tma22delta (deletion, cell growth assay) PMID:37787768
- apl5: apl5delta (deletion, cell growth assay) PMID:37787768
- psr1: psr1delta (deletion, cell growth assay) PMID:37787768
- reb1 (RNA polymerase I transcription termination factor/ RNA polymerase II transcription factor Reb1): reb1delta (deletion, cell growth assay) PMID:34984977; reb1delta (deletion, cell viability assay) PMID:34984977; reb1delta (deletion, cell growth assay) PMID:37787768
- SPOM_SPAC4F10.17: SPAC4F10.17delta (deletion, cell growth assay) PMID:37787768
- rps1602: rps1602delta (deletion, cell growth assay) PMID:37787768
- gcn20: gcn20delta (deletion, cell growth assay) PMID:37787768
- mug58: mug58delta (deletion, cell growth assay) PMID:37787768
- dus1: dus1delta (deletion, cell growth assay) PMID:37787768
- trs130: trs130delta (deletion, cell growth assay) PMID:37787768
- rpl1801: rpl1801delta (deletion, cell growth assay) PMID:37787768
- syj2 (inositol-1,4,5-trisphosphate 5-phosphatase 2): syj2delta (deletion, cell growth assay) PMID:37787768
- SPOM_SPAC1B3.20: SPAC1B3.20delta (deletion, cell growth assay) PMID:37787768
- SPOM_SPAP8A3.07C: aro3delta (deletion, cell growth assay) PMID:37787768
- fzr2: fzr2delta (deletion, cell growth assay) PMID:37787768
- idh1: idh1delta (deletion, cell growth assay) PMID:37787768
- gef3: gef3delta (deletion, cell growth assay) PMID:37787768
- hmt2: hmt2delta (deletion, cell growth assay) PMID:37787768
- SPOM_SPCC16C4.04: pex26delta (deletion, cell growth assay) PMID:37787768
- rid1: rid1delta (deletion, cell growth assay) PMID:37787768
- nce103: nce103delta (deletion, cell growth assay) PMID:37787768
- alg8: alg8delta (deletion, cell growth assay) PMID:37787768
- SPOM_SPAC4G8.04: SPAC4G8.04delta (deletion, cell growth assay) PMID:37787768
- SPOM_SPBC365.16: SPBC365.16delta (deletion, cell growth assay) PMID:37787768
- sde2: sde2delta (deletion, cell growth assay) PMID:37787768
- SPOM_SPBC18E5.14C: SPBC18E5.14cdelta (deletion, cell growth assay) PMID:37787768
- SPOM_SPBPB21E7.05 (uncharacterized protein): SPBPB21E7.05delta (deletion, cell growth assay) PMID:37787768
- cor1 (cornichon family protein): cor1delta (deletion, cell growth assay) PMID:37787768
- kin1: kin1delta (deletion, cell growth assay) PMID:37787768
- SPOM_SPAC688.03C: SPAC688.03cdelta (deletion, cell growth assay) PMID:37787768
- pdc201: pdc201delta (deletion, cell growth assay) PMID:37787768
- pmp1: pmp1delta (deletion, cell growth assay) PMID:37787768
- mms1: mms1delta (deletion, cell growth assay) PMID:37787768
- knk1: knk1delta (deletion, cell growth assay) PMID:37787768
- SPOM_SPAPB24D3.02C: SPAPB24D3.02cdelta (deletion, cell growth assay) PMID:37787768
- prf1: prf1delta (deletion, cell growth assay) PMID:37787768
- rps23: rps23delta (deletion, cell growth assay) PMID:37787768
- ubc6: ubc6delta (deletion, cell growth assay) PMID:37787768
- rhp23: rhp23delta (deletion, cell growth assay) PMID:37787768
- bub1: bub1delta (deletion, cell growth assay) PMID:37787768
- eri1: eri1delta (deletion, cell growth assay) PMID:37787768
- tea4: tea4delta (deletion, cell growth assay) PMID:37787768
- gmh4: gmh4delta (deletion, cell growth assay) PMID:37787768
- ubc7: ubc7delta (deletion, cell growth assay) PMID:37787768
- sno1 (glutamine aminotransferase subunit): sno1delta (deletion, cell growth assay) PMID:37787768
- spc19 (DASH complex subunit Spc19): spc19delta (deletion, cell growth assay) PMID:37787768
- cis4: cis4delta (deletion, cell growth assay) PMID:37787768
- rsn1: rsn1delta (deletion, cell growth assay) PMID:37787768
- vps3: vps3delta (deletion, cell growth assay) PMID:37787768
- rcr1: rcr1delta (deletion, cell growth assay) PMID:37787768
- pcs60 (acetyl-CoA ligase): pcs60delta (deletion, cell growth assay) PMID:37787768
- ssp2: ssp2delta (deletion, cell growth assay) PMID:37787768
- dap1 (cytochrome P450 regulator Dap1): dap1delta (deletion, cell growth assay) PMID:37787768
- SPOM_SPCC4F11.03C: SPCC4F11.03cdelta (deletion, cell growth assay) PMID:37787768
- tif310: tif310delta (deletion, cell viability assay) PMID:34984977
- atg1803 (WD repeat-containing protein Atg1803): atg1803delta (deletion, cell growth assay) PMID:37787768
- SPOM_SPBPB21E7.09: SPBPB21E7.09delta (deletion, cell growth assay) PMID:37787768
- cmc2: cmc1delta (deletion, cell growth assay) PMID:37787768
- pcl1: pcl1delta (deletion, cell growth assay) PMID:37787768
- frp2: frp2delta (deletion, cell growth assay) PMID:34984977; frp2delta (deletion, cell growth assay) PMID:37787768
- ptc2: ptc2delta (deletion, cell growth assay) PMID:37787768
- akr1: akr1delta (deletion, cell growth assay) PMID:37787768
- SPOM_SPBC1198.03C: SPBC1198.03cdelta (deletion, cell growth assay) PMID:37787768
- cdm1: cdm1delta (deletion, cell growth assay) PMID:37787768
- sls1: sls1delta (deletion, cell growth assay) PMID:37787768
- red1: red1delta (deletion, cell growth assay) PMID:37787768
- mkh1: mkh1delta (deletion, cell growth assay) PMID:37787768
- gsk31: gsk31delta (deletion, cell growth assay) PMID:37787768
- apl4: apl4delta (deletion, cell growth assay) PMID:37787768
- ecm14: ecm14delta (deletion, cell growth assay) PMID:37787768
- pku80: pku80delta (deletion, cell growth assay) PMID:37787768
- gsk3: gsk3delta (deletion, cell growth assay) PMID:34984977; gsk3delta (deletion, cell growth assay) PMID:37787768
- SPOM_SPAPB2B4.07: SPAPB2B4.07delta (deletion, cell growth assay) PMID:37787768
- bit61: bit61delta (deletion, cell growth assay) PMID:37787768
- set1: set1delta (deletion, cell growth assay) PMID:37787768
- duo1: duo1delta (deletion, cell growth assay) PMID:37787768
- SPOM_SPAC222.18 (Srp1 family splicing factor): SPAC222.18delta (deletion, cell growth assay) PMID:37787768
- ppr6: ppr6delta (deletion, cell growth assay) PMID:37787768
- SPOM_SPCC126.12 (NGG1 interacting factor 3 family protein): SPCC126.12delta (deletion, cell growth assay) PMID:37787768
- rpm1: rpm1delta (deletion, cell growth assay) PMID:37787768
- leu2: leu2delta (deletion, cell growth assay) PMID:37787768
- hem25: hem25delta (deletion, cell growth assay) PMID:37787768
- nro1: nro1delta (deletion, cell growth assay) PMID:37787768
- sgo2: sgo2delta (deletion, cell growth assay) PMID:37787768
- ckk2: ckk2delta (deletion, cell growth assay) PMID:37787768
- yfh7: yfh7delta (deletion, cell growth assay) PMID:37787768
- gst2 (glutathione S-transferase Gst2): gst2delta (deletion, cell growth assay) PMID:37787768
- sur2: sur2delta (deletion, cell growth assay) PMID:37787768
- swi10: swi10delta (deletion, cell growth assay) PMID:37787768
- pso2: pso2delta (deletion, cell growth assay) PMID:37787768
- gtr1: gtr1delta (deletion, cell growth assay) PMID:37787768
- arg12: arg12delta (deletion, cell growth assay) PMID:37787768
- hrr1: hrr1delta (deletion, cell growth assay) PMID:37787768
- leu5: leu5delta (deletion, cell growth assay) PMID:37787768
- sir1 (sulfite reductase beta subunit Sir1): sir1delta (deletion, cell growth assay) PMID:37787768
- for3: for3delta (deletion, cell growth assay) PMID:37787768
- SPOM_SPAC694.04C: myg1delta (deletion, cell growth assay) PMID:37787768
- gid2: gid2delta (deletion, cell growth assay) PMID:37787768
- mlh1: mlh1delta (deletion, cell growth assay) PMID:37787768
- SPOM_SPCC1919.04: SPCC1919.04delta (deletion, cell growth assay) PMID:37787768
- blt1: blt1delta (deletion, cell growth assay) PMID:37787768
- nbs1: nbs1delta (deletion, cell growth assay) PMID:37787768
- cox19: cox19delta (deletion, cell growth assay) PMID:37787768
- grx5: grx5delta (deletion, cell growth assay) PMID:37787768
- vrp1: vrp1delta (deletion, cell growth assay) PMID:37787768
- cho2: cho2delta (deletion, cell growth assay) PMID:37787768
- lys3: lys3delta (deletion, cell growth assay) PMID:37787768
- cox16: cox16delta (deletion, cell growth assay) PMID:37787768
- rga6 (Rho-type GTPase-activating protein Rga6): rga6delta (deletion, cell growth assay) PMID:37787768
- urg1: urg1delta (deletion, cell growth assay) PMID:37787768
- mcp1: mcp1delta (deletion, cell growth assay) PMID:37787768
- swd3: swd3delta (deletion, cell growth assay) PMID:37787768
- eaf7: eaf7delta (deletion, cell growth assay) PMID:37787768
- yam8: yam8delta (deletion, cell growth assay) PMID:37787768
- SPOM_SPAC9G1.07: SPAC9G1.07delta (deletion, cell growth assay) PMID:37787768
- gon7: gon7delta (deletion, cell growth assay) PMID:37787768
- pib1: pib1delta (deletion, cell growth assay) PMID:37787768
- cyb502: cyb502delta (deletion, cell growth assay) PMID:37787768
- pex19: pex19delta (deletion, cell growth assay) PMID:37787768
- pro2: pro2delta (deletion, cell growth assay) PMID:37787768
- csn1: csn1delta (deletion, cell growth assay) PMID:37787768
- rps403: rps403delta (deletion, cell growth assay) PMID:37787768
- SPOM_SPAC3H8.04: SPAC3H8.04delta (deletion, cell growth assay) PMID:37787768
- art1: art1delta (deletion, cell growth assay) PMID:37787768
- itr1: itr1delta (deletion, cell growth assay) PMID:37787768
- SPOM_SPAC1F12.10C: SPAC1F12.10cdelta (deletion, cell growth assay) PMID:37787768
- rpl2002: rpl2002delta (deletion, cell growth assay) PMID:37787768
- sac32: sac32delta (deletion, cell growth assay) PMID:37787768
- nab2: nab2delta (deletion, cell growth assay) PMID:37787768
- imt2: imt2delta (deletion, cell growth assay) PMID:37787768
- mgr2: mgr2delta (deletion, cell growth assay) PMID:37787768
- atg5: atg5delta (deletion, cell growth assay) PMID:37787768
- rik1: rik1delta (deletion, cell growth assay) PMID:37787768
- pas1: pas1delta (deletion, cell growth assay) PMID:37787768
- uch2: uch2delta (deletion, cell growth assay) PMID:37787768
- ppr5: ppr5delta (deletion, cell growth assay) PMID:37787768
- bud20: bud20delta (deletion, cell growth assay) PMID:37787768
- SPOM_SPBC17A3.05C: SPBC17A3.05cdelta (deletion, cell growth assay) PMID:37787768
- gnr1 (heterotrimeric G protein beta subunit Gnr1): gnr1delta (deletion, cell growth assay) PMID:37787768
- mmb1: mmb1delta (deletion, cell growth assay) PMID:37787768
- atg10: atg10delta (deletion, cell growth assay) PMID:37787768
- vps66: vps66delta (deletion, cell growth assay) PMID:37787768
- pet117 (Pet117 cytochrome c oxidase assemby protein): pet117delta (deletion, cell growth assay) PMID:37787768
- met16: met16delta (deletion, cell growth assay) PMID:37787768
- mug143: mug143delta (deletion, cell growth assay) PMID:37787768
- hpz2 (zf PARP type zinc finger protein Hpz2): hpz2delta (deletion, cell growth assay) PMID:37787768
- bcs1: bcs1delta (deletion, cell growth assay) PMID:37787768
- erf2 (palmitoyltransferase Erf2): erf2delta (deletion, cell growth assay) PMID:37787768
- SPOM_SPBC56F2.05C (transcription factor): SPBC56F2.05cdelta (deletion, cell growth assay) PMID:37787768
- spe2: spe2delta (deletion, cell growth assay) PMID:37787768
- pld1: pld1delta (deletion, cell growth assay) PMID:37787768
- SPOM_SPAC186.08C (L-lactate dehydrogenase): ldh1delta (deletion, cell growth assay) PMID:37787768
- ksp1: ksp1delta (deletion, cell growth assay) PMID:37787768
- tpp1: tpp1delta (deletion, cell growth assay) PMID:34984977; tpp1delta (deletion, cell viability assay) PMID:34984977; tpp1delta (deletion, cell growth assay) PMID:37787768
- hip4: hip4delta (deletion, cell growth assay) PMID:37787768
- dak2: dak2delta (deletion, cell growth assay) PMID:37787768
- ura5: ura5delta (deletion, cell growth assay) PMID:37787768
- emc1: emc1delta (deletion, cell growth assay) PMID:37787768
- lsm1: lsm1delta (deletion, cell growth assay) PMID:37787768
- nsk1: nsk1delta (deletion, cell growth assay) PMID:37787768
- exo70: exo70delta (deletion, cell growth assay) PMID:37787768
- rpl901: rpl901delta (deletion, cell growth assay) PMID:37787768
- mud1: mud1delta (deletion, cell growth assay) PMID:37787768
- bro1: bro1delta (deletion, cell growth assay) PMID:37787768
- coq5: coq5delta (deletion, cell growth assay) PMID:37787768
- SPOM_SPBC21C3.12C: SPBC21C3.12cdelta (deletion, cell growth assay) PMID:37787768
- SPOM_SPCC126.08C: SPCC126.08cdelta (deletion, cell growth assay) PMID:37787768
- hri2: hri2delta (deletion, cell growth assay) PMID:37787768
- obr1: obr1delta (deletion, cell growth assay) PMID:37787768
- asl1: asl1delta (deletion, cell growth assay) PMID:37787768
- his5 (imidazoleglycerol-phosphate dehydratase His5): his5delta (deletion, cell growth assay) PMID:37787768
- sec6102: ssh1delta (deletion, cell growth assay) PMID:37787768
- hip3: hip3delta (deletion, cell growth assay) PMID:37787768
- SPOM_SPBC215.01: gyp4delta (deletion, cell growth assay) PMID:37787768
- tcb3: tcb3delta (deletion, cell growth assay) PMID:37787768
- elc1: elc1delta (deletion, cell growth assay) PMID:37787768
- coa6: coa6delta (deletion, cell growth assay) PMID:37787768
- kri1: kri1delta (deletion, cell growth assay) PMID:37787768
- trk2: trk2delta (deletion, cell growth assay) PMID:37787768
- agn1: agn1delta (deletion, cell growth assay) PMID:37787768
- SPOM_SPAPB1A10.07C (sphingolipid biosynthesis protein): SPAPB1A10.07cdelta (deletion, cell growth assay) PMID:37787768
- emc7: emc7delta (deletion, cell growth assay) PMID:37787768
- rps1202: rps1202delta (deletion, cell growth assay) PMID:37787768
- omh5: omh5delta (deletion, cell growth assay) PMID:37787768
- rpl2102: rpl2102delta (deletion, cell growth assay) PMID:37787768
- rpl2802: rpl2802delta (deletion, cell growth assay) PMID:37787768
- ser2: ser2delta (deletion, cell growth assay) PMID:37787768
- SPOM_SPAC13C5.05C: SPAC13C5.05cdelta (deletion, cell growth assay) PMID:37787768
- pdi5: pdi5delta (deletion, cell growth assay) PMID:37787768
- pfd6: pfd6delta (deletion, cell growth assay) PMID:37787768
- mug163: mug163delta (deletion, cell growth assay) PMID:37787768
- rps1701: rps1701delta (deletion, cell growth assay) PMID:37787768
- ppn1: ppn1delta (deletion, cell growth assay) PMID:37787768
- alp31: alp31delta (deletion, cell growth assay) PMID:37787768
- SPOM_SPBC16G5.06: SPBC16G5.06delta (deletion, cell growth assay) PMID:37787768
- hrp3 (CHD family chromatin remodeller Hrp3): hrp3delta (deletion, cell growth assay) PMID:37787768
- lsk1: lsk1delta (deletion, cell growth assay) PMID:37787768
- moc3: moc3delta (deletion, cell growth assay) PMID:37787768
- pxl1: pxl1delta (deletion, cell growth assay) PMID:37787768
- SPOM_SPAC23C11.07: SPAC23C11.07delta (deletion, cell growth assay) PMID:37787768
- snf59: snf59delta (deletion, cell growth assay) PMID:37787768
- pqr1: pqr1delta (deletion, cell growth assay) PMID:37787768
- aim21: aim21delta (deletion, cell growth assay) PMID:37787768
- rdp1: rdp1delta (deletion, cell growth assay) PMID:37787768
- cwf29: cwf29delta (deletion, cell growth assay) PMID:37787768
- puf1: puf1delta (deletion, cell growth assay) PMID:37787768
- utr4: utr4delta (deletion, cell growth assay) PMID:37787768
- tam6: dmo2delta (deletion, cell growth assay) PMID:37787768
- pdk1: pdk1delta (deletion, cell growth assay) PMID:37787768
- SPOM_SPCC1529.01: SPCC1529.01delta (deletion, cell growth assay) PMID:37787768
- SPOM_SPBC21B10.15: SPBC21B10.15delta (deletion, cell growth assay) PMID:37787768
- cti1: cti1delta (deletion, cell growth assay) PMID:37787768
- oga1: oga1delta (deletion, cell growth assay) PMID:37787768
- mrs3: mrs3delta (deletion, cell growth assay) PMID:37787768
- vip1: vip1delta (deletion, cell growth assay) PMID:37787768
- amt2: amt2delta (deletion, cell growth assay) PMID:37787768
- tom7: tom7delta (deletion, cell growth assay) PMID:37787768
- alm1 (nucleoporin Alm1): alm1delta (deletion, cell growth assay) PMID:37787768
- cbp1: cbp1delta (deletion, cell growth assay) PMID:37787768
- cpp1: cpp1delta (deletion, cell growth assay) PMID:37787768
- spe1: spe1delta (deletion, cell growth assay) PMID:37787768
- rcd1: rcd1delta (deletion, cell growth assay) PMID:37787768
- vtc4: vtc4delta (deletion, cell growth assay) PMID:37787768
- rad57: rad57delta (deletion, cell growth assay) PMID:37787768
- spg4: spg4delta (deletion, cell growth assay) PMID:37787768
- pog1: pog1delta (deletion, cell growth assay) PMID:37787768
- pck2: pck2delta (deletion, cell growth assay) PMID:37787768
- spf1: spf1delta (deletion, cell growth assay) PMID:37787768
- dad1 (DASH complex subunit Dad1): dad1delta (deletion, cell growth assay) PMID:37787768
- atg43: atg43delta (deletion, cell growth assay) PMID:37787768
- nop52: nop52delta (deletion, cell growth assay) PMID:37787768
- tlg2: tlg2delta (deletion, cell growth assay) PMID:37787768
- fin1 (NIMA-like serine/threonine protein kinase Fin1): fin1delta (deletion, cell growth assay) PMID:37787768
- tre1: tre1delta (deletion, cell growth assay) PMID:37787768
- bem46: bem46delta (deletion, cell growth assay) PMID:37787768
- mug123: mug123delta (deletion, cell growth assay) PMID:37787768
- pho841 (inorganic phosphate transporter Pho841): pho841delta (deletion, cell growth assay) PMID:37787768
- sft2: sft2delta (deletion, cell growth assay) PMID:37787768
- csx1: csx1delta (deletion, cell growth assay) PMID:37787768
- trm8: trm8delta (deletion, cell growth assay) PMID:37787768
- maa1: maa1delta (deletion, cell growth assay) PMID:37787768
- mnl1: mnl1delta (deletion, cell growth assay) PMID:37787768
- ctr6: ctr6delta (deletion, cell growth assay) PMID:37787768
- alg14: alg14delta (deletion, cell growth assay) PMID:37787768
- kgd2: kgd2delta (deletion, cell growth assay) PMID:37787768
- rec15: rec15delta (deletion, cell growth assay) PMID:37787768
- iec5 (Ino80 complex subunit Iec5): iec5delta (deletion, cell growth assay) PMID:37787768
- SPOM_SPBC1A4.04: SPBC1A4.04delta (deletion, cell growth assay) PMID:37787768
- SPOM_SPAC3G6.05: mpv17delta (deletion, cell growth assay) PMID:37787768
- met3: met3delta (deletion, cell growth assay) PMID:37787768
- his1: his1delta (deletion, cell growth assay) PMID:37787768
- SPOM_SPBP35G2.04C: SPBP35G2.04cdelta (deletion, cell growth assay) PMID:37787768
- SPOM_SPAC922.09 (uncharacterized protein): SPAC922.09delta (deletion, cell growth assay) PMID:37787768
- coq9: coq9delta (deletion, cell growth assay) PMID:37787768
- shd1: shd1delta (deletion, cell growth assay) PMID:34984977; shd1delta (deletion, cell viability assay) PMID:34984977; shd1delta (deletion, cell growth assay) PMID:37787768
- rps1101 (40S ribosomal protein uS17): rps1101delta (deletion, cell growth assay) PMID:37787768
- spo5 (meiotic RNA-binding protein 1): spo5delta (deletion, cell growth assay) PMID:37787768
- pit1: pit1delta (deletion, cell growth assay) PMID:37787768
- ept1: ept1delta (deletion, cell growth assay) PMID:37787768
- rps1502: rps1502delta (deletion, cell growth assay) PMID:34984977; rps1502delta (deletion, cell growth assay) PMID:37787768
- dep1: dep1delta (deletion, cell growth assay) PMID:37787768
- cta5: cta5delta (deletion, cell growth assay) PMID:37787768
- saf1: saf1delta (deletion, cell growth assay) PMID:37787768
- tdh1: tdh1delta (deletion, cell growth assay) PMID:37787768
- rpl1202: rpl1202delta (deletion, cell growth assay) PMID:37787768
- arp5: arp5delta (deletion, cell growth assay) PMID:37787768
- hal4: hal4delta (deletion, cell growth assay) PMID:37787768
- ade9: ade9delta (deletion, cell growth assay) PMID:37787768
- ght8: ght8delta (deletion, cell growth assay) PMID:37787768
- git11: git11delta (deletion, cell growth assay) PMID:37787768
- shm1: shm1delta (deletion, cell growth assay) PMID:37787768
- rlc1: rlc1delta (deletion, cell growth assay) PMID:37787768
- SPOM_SPAC18B11.03C: SPAC18B11.03cdelta (deletion, cell growth assay) PMID:37787768
- gms1: gms1delta (deletion, cell growth assay) PMID:37787768
- eis1 (eisosome assembly protein Eis1): eis1delta (deletion, cell growth assay) PMID:37787768
- qcr2: qcr2delta (deletion, cell growth assay) PMID:37787768
- SPOM_SPAC29E6.07: SPAC29E6.07delta (deletion, cell growth assay) PMID:37787768
- SPOM_SPAC27E2.01: SPAC27E2.01delta (deletion, cell growth assay) PMID:37787768
- dbl2: dbl2delta (deletion, cell growth assay) PMID:34984977; dbl2delta (deletion, cell viability assay) PMID:34984977; dbl2delta (deletion, cell growth assay) PMID:37787768
- dal1: dal1delta (deletion, cell growth assay) PMID:37787768
- swc5: swc5delta (deletion, cell growth assay) PMID:37787768
- qcr8: qcr8delta (deletion, cell growth assay) PMID:37787768
- mib1: mib1delta (deletion, cell viability assay) PMID:34984977
- SPOM_SPBC18E5.08: SPBC18E5.08delta (deletion, cell growth assay) PMID:37787768
- emc3: emc3delta (deletion, cell growth assay) PMID:37787768
- alp7: alp7delta (deletion, cell growth assay) PMID:37787768
- git5: git5delta (deletion, cell growth assay) PMID:37787768
- arg41: arg41delta (deletion, cell growth assay) PMID:37787768
- erv29: erv29delta (deletion, cell growth assay) PMID:37787768
- ain1: ain1delta (deletion, cell growth assay) PMID:37787768
- atg44: atg44delta (deletion, cell growth assay) PMID:37787768
- lcf1: lcf1delta (deletion, cell growth assay) PMID:34984977; lcf1delta (deletion, cell viability assay) PMID:34984977
- arg11: arg11delta (deletion, cell growth assay) PMID:37787768
- yme1 (i-AAA protease Yme1): yme1delta (deletion, cell growth assay) PMID:37787768
- his3: his3delta (deletion, cell growth assay) PMID:37787768
- msy1: msy1delta (deletion, cell growth assay) PMID:37787768
- rad31: rad31delta (deletion, cell growth assay) PMID:37787768
- mim1 (MIM complex subunit Mim1): mim1delta (deletion, cell growth assay) PMID:37787768
- frg1: frg1delta (deletion, cell growth assay) PMID:37787768
- ppr3: ppr3delta (deletion, cell growth assay) PMID:37787768
